Organism: Homo sapiens
Source: GenCC gene-disease validity submissions

Genes (19):
- KCNJ3 (potassium inwardly rectifying channel subfamily J member 3): supportive (autosomal dominant, Orphanet) PMID:30764634
- SCN2B (sodium voltage-gated channel beta subunit 2): supportive (autosomal dominant, Orphanet) PMID:19808477
- NUP155 (nucleoporin 155): supportive (autosomal dominant, Orphanet) PMID:19070573
- KCNQ1 (potassium voltage-gated channel subfamily Q member 1): supportive (autosomal dominant, Orphanet) PMID:12522251 PMID:22471742
- KCNE2 (potassium voltage-gated channel subfamily E regulatory subunit 2): supportive (autosomal dominant, Orphanet) PMID:15368194
- GATA5 (GATA binding protein 5): supportive (autosomal dominant, Orphanet) PMID:22483626 PMID:23175127
- PITX2 (paired like homeodomain 2): supportive (autosomal dominant, Orphanet) PMID:24333117
- NKX2-5 (NK2 homeobox 5): supportive (autosomal dominant, Orphanet) PMID:22818067 PMID:23525379
- SCN4B (sodium voltage-gated channel beta subunit 4): supportive (autosomal dominant, Orphanet) PMID:23604097
- GATA4 (GATA binding protein 4): supportive (autosomal dominant, Orphanet) PMID:21708142 PMID:21874226
- MYL4 (myosin light chain 4): supportive (autosomal dominant, Orphanet) PMID:27066836
- KCNJ5 (potassium inwardly rectifying channel subfamily J member 5): supportive (autosomal dominant, Orphanet) PMID:30764634
- GJA5 (gap junction protein alpha 5): supportive (autosomal dominant, Orphanet) PMID:20650941
- KCNA5 (potassium voltage-gated channel subfamily A member 5): supportive (autosomal dominant, Orphanet) PMID:16772329 PMID:19343045
- GATA6 (GATA binding protein 6): supportive (autosomal dominant, Orphanet) PMID:22257684 PMID:22750565
- SCN3B (sodium voltage-gated channel beta subunit 3): supportive (autosomal dominant, Orphanet) PMID:20558140 PMID:21051419
- SCN5A (sodium voltage-gated channel alpha subunit 5): supportive (autosomal dominant, Orphanet) PMID:18378609 PMID:18929244
- NPPA (natriuretic peptide A): supportive (autosomal dominant, Orphanet) PMID:18614783
- KCNJ2 (potassium inwardly rectifying channel subfamily J member 2): supportive (autosomal dominant, Orphanet) PMID:15922306

Disease: familial atrial fibrillation
Identifier: MONDO:0018054
